Organism: Drosophila melanogaster
Source: Alliance of Genome Resources disease annotations
Evidence codes: IEA electronic annotation

Associated genes (80):
- AdamTS-A (ADAM metallopeptidase with thrombospondin type 1 motif A): marker via orthology, IEA based on ADAMTS5 (Hsa)
- AstC-R2 (Allatostatin C receptor 2): implicated via orthology, IEA based on OPRM1 (Hsa)
- Balat (Beta-alanine transporter): implicated via orthology, IEA based on SLC22A4 (Hsa)
- C901 (C901): marker via orthology, IEA based on NOTCH4 (Hsa)
- CAH1 (Carbonic anhydrase 1): implicated via orthology, IEA based on CA1 (Hsa), CA2 (Hsa)
- CAH3 (Carbonic anhydrase 3): implicated via orthology, IEA based on CA1 (Hsa)
- CCAP-R (Crustacean cardioactive peptide receptor): implicated via orthology, IEA based on NPSR1 (Hsa)
- Ccn (Ccn): marker via orthology, IEA based on CCN1 (Hsa)
- CG13133 (uncharacterized protein): marker via orthology, IEA based on HSPB1 (Hsa)
- CG17751 (uncharacterized protein): implicated via orthology, IEA based on SLC22A4 (Hsa)
- CG17752 (uncharacterized protein): implicated via orthology, IEA based on SLC22A4 (Hsa)
- CG34355 (uncharacterized protein): implicated via orthology, IEA based on THBD (Hsa)
- CG4461 (uncharacterized protein): marker via orthology, IEA based on HSPB1 (Hsa)
- CG4630 (uncharacterized protein): implicated via orthology, IEA based on SLC22A4 (Hsa)
- CG7084 (uncharacterized protein): implicated via orthology, IEA based on SLC22A4 (Hsa)
- CG7458 (uncharacterized protein): implicated via orthology, IEA based on SLC22A4 (Hsa)
- CG7560 (uncharacterized protein): implicated via orthology, IEA based on MTHFR (Hsa)
- CG8891 (uncharacterized protein): implicated via orthology, IEA based on ITPA (Hsa)
- Cht10 (Chitinase 10): marker via orthology, IEA based on CHI3L1 (Hsa)
- Cht7 (Chitinase 7): marker via orthology, IEA based on CHI3L1 (Hsa)
- Cht9 (Chitinase 9): marker via orthology, IEA based on CHI3L1 (Hsa)
- Dcp-1 (Death caspase-1): marker via orthology, IEA based on CASP7 (Hsa)
- DNaseII (Deoxyribonuclease II): implicated via orthology, IEA based on Dnase2a (Mmu)
- eco (Establishment of cohesion): marker via orthology, IEA based on ESCO2 (Hsa)
- ema (endosomal maturation defective): implicated via orthology, IEA based on CLEC16A (Hsa)
- foxo (forkhead box, sub-group O): marker via orthology, IEA based on FOXO3 (Hsa)
- Gcn5 (Gcn5 acetyltransferase): marker via orthology, IEA based on KAT2B (Hsa)
- Gprk1 (G protein-coupled receptor kinase 1): marker via orthology, IEA based on GRK2 (Hsa)
- Gprk2 (G protein-coupled receptor kinase 2): marker via orthology, IEA based on GRK5 (Hsa), GRK6 (Hsa)
- GstT1 (Glutathione S transferase T1): implicated via orthology, IEA based on GSTT1 (Hsa)
- GstT2 (Glutathione S transferase T2): implicated via orthology, IEA based on GSTT1 (Hsa)
- GstT3 (Glutathione S transferase T3): implicated via orthology, IEA based on GSTT1 (Hsa)
- GstT4 (Glutathione S transferase T4): implicated via orthology, IEA based on GSTT1 (Hsa)
- Hr96 (Hormone receptor-like in 96): implicated via orthology, IEA based on VDR (Hsa)
- Hrb87F (Heterogeneous nuclear ribonucleoprotein at 87F): implicated via orthology, IEA based on Hnrnpa2b1 (Rno)
- Hrb98DE (Heterogeneous nuclear ribonucleoprotein at 98DE): implicated via orthology, IEA based on Hnrnpa2b1 (Rno)
- Hsc70-3 (Heat shock protein 70 cognate 3): marker via orthology, IEA based on HSPA5 (Hsa)
- Hsc70-5 (Heat shock protein 70 cognate 5): marker via orthology, IEA based on HSPA9 (Hsa)
- Hsp110 (Heat shock protein 110): marker via orthology, IEA based on HSPA4 (Hsa)
- Hsp60A (Heat shock protein 60A): marker via orthology, IEA based on HSPD1 (Hsa)
- Hsp60B (Heat shock protein 60B): marker via orthology, IEA based on HSPD1 (Hsa)
- Hsp60C (Heat shock protein 60C): marker via orthology, IEA based on HSPD1 (Hsa)
- Hsp60D (Heat shock protein 60D): marker via orthology, IEA based on HSPD1 (Hsa)
- Hsp83 (Heat shock protein 83): marker via orthology, IEA based on HSP90AA1 (Hsa), Hsp90aa1 (Rno)
- Idgf1 (Imaginal disc growth factor 1): marker via orthology, IEA based on CHI3L1 (Hsa)
- Idgf2 (Imaginal disc growth factor 2): marker via orthology, IEA based on CHI3L1 (Hsa)
- Idgf3 (Imaginal disc growth factor 3): marker via orthology, IEA based on CHI3L1 (Hsa)
- Idgf4 (Imaginal disc growth factor 4): marker via orthology, IEA based on CHI3L1 (Hsa)
- Idgf5 (Imaginal disc growth factor 5): marker via orthology, IEA based on CHI3L1 (Hsa)
- Idgf6 (Imaginal disc growth factor 6): marker via orthology, IEA based on CHI3L1 (Hsa)
- Khc (Kinesin heavy chain): implicated via orthology, IEA based on KIF5A (Hsa)
- knk (knickkopf): implicated via orthology, IEA based on THBD (Hsa)
- l(2)efl (lethal (2) essential for life): marker via orthology, IEA based on HSPB1 (Hsa)
- Lpt (Lost PHDs of trr): implicated via orthology, IEA based on Kmt2c (Rno)
- MBD-like (Methyl-CpG binding domain protein-like): marker via orthology, IEA based on MBD2 (Hsa)
- Mmp2 (Matrix metalloproteinase 2): implicated via orthology, IEA based on Mmp14 (Mmu)
- mt:ND1 (mitochondrial NADH-ubiquinone oxidoreductase chain 1): implicated via orthology, IEA based on MT-ND1 (Hsa)
- Muc11A (Mucin 11A): marker via orthology, IEA based on MUC1 (Hsa)
- Muc12Ea (Mucin 12Ea): marker via orthology, IEA based on MUC1 (Hsa)
- Mvl (Malvolio): implicated via orthology, IEA based on SLC11A1 (Hsa)
- nAChRalpha5 (nicotinic Acetylcholine Receptor alpha5): marker via orthology, IEA based on Chrna7 (Rno)
- nAChRalpha6 (nicotinic Acetylcholine Receptor alpha6): marker via orthology, IEA based on Chrna7 (Rno)
- nAChRalpha7 (nicotinic Acetylcholine Receptor alpha7): marker via orthology, IEA based on Chrna7 (Rno)
- Octbeta1R (Octopamine beta1 receptor): implicated via orthology, IEA based on ADRB3 (Hsa)
- Octbeta2R (Octopamine beta2 receptor): implicated via orthology, IEA based on ADRB3 (Hsa)
- Octbeta3R (Octopamine beta3 receptor): implicated via orthology, IEA based on ADRB3 (Hsa)
- Orct (Organic cation transporter): implicated via orthology, IEA based on SLC22A4 (Hsa)
- Pi3K21B (Pi3K21B): marker via orthology, IEA based on PIK3R1 (Hsa)
- Pvf1 (PDGF- and VEGF-related factor 1): marker via orthology, IEA based on PDGFB (Hsa)
- Sema2a (Semaphorin 2a): marker via orthology, IEA based on SEMA3C (Hsa)
- Shark (SH2 ankyrin repeat kinase): implicated via orthology, IEA based on Zap70 (Mmu)
- sima (similar): marker via orthology, IEA based on EPAS1 (Hsa), HIF1A (Hsa)
- sip3 (septin interacting protein 3): implicated via orthology, IEA based on SYVN1 (Hsa)
- slbo (slow border cells): marker via orthology, IEA based on CEBPB (Hsa)
- SLC22A (SLC22A family member): implicated via orthology, IEA based on SLC22A4 (Hsa)
- stl (stall): marker via orthology, IEA based on ADAMTS4 (Hsa)
- Tab2 (TAK1-associated binding protein 2): marker via orthology, IEA based on TAB3 (Hsa)
- Tis11 (Tis11 zinc finger protein): implicated via orthology, IEA based on Zfp36 (Mmu)
- trr (trithorax-related): implicated via orthology, IEA based on Kmt2c (Rno)
- Ts (Thymidylate synthase): implicated via orthology, IEA based on TYMS (Hsa)

Further genes annotated to more specific terms (16):
cact CG5886 Cyp312a1 Cyp4ad1 Cyp4ae1 dve E2f1 emc fw glo Hml Ho Hr3 Prestin spo spok

Disease: rheumatoid arthritis
An arthritis that is an autoimmune disease which attacks healthy cells and tissue located in joint.
Identifier: DOID:7148
Synonyms: atrophic arthritis; RA; rheumatic arthritis or polyarthritis
Parent terms: is a rheumatic disease; is a primary immunodeficiency disease; is a arthritis
Child terms with annotated genes: Sjogren's syndrome (17); systemic juvenile rheumatoid arthritis (13)
